Set: UPCISCC026
Species: Homo sapiens
Database: Harmonizome dataset DepMap CRISPR Gene Dependency
Description: Oral Cavity Squamous Cell Carcinoma cell line (Cancer Dependency Map)
Link: https://depmap.org/portal/cell_line/ACH-001690
Set type: cell line
Association: gene-cell line associations by sensitivity of cell line to gene knockdown
Measurement: relative cell proliferation

Genes (390):
MS4A4A, ARRB2, PCDH1, PHF14, TMEM123, MMP13, NCBP3, COL22A1, MMP10, MS4A5, HMGXB3, SLF1, AXIN1, ZBED2, UBP1, OSBPL3, PLCB3, MS4A8, NEK9, MS4A2, SPATC1L, SPOP, NKTR, TPGS2, ANO8,
LGMN, TCF7L1, NEURL1, CFAP300, PLEKHS1, TRPM1, DZIP3, RIPK4, CD5, FSIP2, SNX15, RNH1, HELZ, PLCXD2, VTA1, TIAL1, TP53TG5, ADISSP, KIF24, ZNF764, HNRNPH3, TSC22D3, OAS2, OR6B2, USP54,
MS4A13, CHMP1A, NOSIP, TMEM232, IKZF2, UFSP2, CDK8, ABRAXAS2, UQCC5, SEPTIN11, SYT7, EPB41L5, IRF2BPL, MMP27, SMARCC2, ZNF611, USP32, UCN2, VRTN, TP63, MCPH1, CCDC54, HSPA13, YBEY, VPS37C,
TNF, ZFP3, SLC25A52, ARHGAP10, CHMP1B, GAB1, ZSWIM8, MORC1, HDAC6, TMEM59L, SYTL1, IQGAP3, TMED6, C1QL1, OR6N1, MS4A14, CLIC6, DYNC1LI2, MRPL30, KIF15, TRPC6, USP17L10, TCTN3, IL36A, HTR3D,
DCSTAMP, RASAL2, CHCHD7, STARD13, CTNND1, TTC7A, ODR4, CENPQ, MSH3, TMEM248, DOLPP1, GSTT2B, OR10G2, HERC2, KBTBD4, MYO5B, KLHL21, LKAAEAR1, TMED4, GPX6, VPS4B, HRCT1, WDR11, PAK2, ZNF577,
ANGPTL5, OR10J5, CIZ1, CHUK, CEP57, RTL8C, PPP2R5E, IST1, RFPL3, WRAP73, SKIC2, SIM1, CKAP2L, USP12, LRRC19, ALOX15B, SLC14A2, RALGAPA1, CALR, AMBRA1, DNAJC2, G6PD, LILRA5, PRAMEF20, MPRIP,
PCDH9, ZNF24, WDR4, MMP8, ZKSCAN7, CACNA2D3, SLC35A3, WASL, USP11, ZNF285, SLC39A14, ITM2A, PLEKHH3, ALG8, RND1, ZNF225, LRRC40, ACSS2, PARN, OR6B3, CARD14, KRT27, RND3, BIRC2, C11orf58,
MTAP, CDYL, DSG2, DCPS, POC1B, TECR, NAGS, MKRN2, STEEP1, ZNF280A, WIZ, ATP11B, EIF3K, TNR, HDC, ARHGEF35, CDH3, EHMT1, BBS2, FAM229B, RIOK3, UBXN4, DCUN1D5, CCDC51, CSRP2,
ACOX3, HDGF, PMEL, TEAD1, SPATS2L, TESC, FAM8A1, DSTN, MPST, RMDN3, OR4A16, SLC16A7, PATL2, DDX19A, MMP20, CTRL, JUNB, DNAJC22, ARR3, MAPK14, RAB35, TENT5D, CSRP1, LIN37, LRRC10B,
GTSE1, SLC25A45, KNSTRN, PAG1, ESRRA, CEP44, RAG2, SNX3, SEPTIN2, CACNA1H, CCL22, PHF24, CYB5R1, C19orf25, RIMBP3, DIRAS1, PIGK, H2AC1, CEP290, ZNF644, E2F4, OR5B2, SPATA31A7, TROAP, TMEM129,
OR5F1, FAM3C, MPEG1, OR5L2, IFI27, AGXT2, KRT72, ELL2, COL1A1, SPANXB1, RTP2, C9orf85, KEAP1, PUS3, ENTPD5, MED25, HSPA2, YIPF3, ZNF98, UBE2A, SEC14L4, NET1, OR6N2, PITRM1, HSD3B2,
AVPR2, ACOXL, LTK, DOK4, BRAP, H2BC3, CCNC, CD2BP2, ING5, CCDC60, GFM2, MARK2, MTUS2, NGB, ZNF460, RTN3, WASHC2C, TRIT1, POU5F1, DMRTA1, LLGL2, ARL1, VN1R4, FKBPL, GJA1,
TGM4, RETNLB, DMRTC2, FN3KRP, SPICE1, DPH6, ZNF506, LARP7, ATP2A3, OR12D3, FGL1, SLC27A4, MDC1, HLA-B, EGFR, ACSM5, MTCL2, EML1, CASTOR1, KLHL29, SLC34A3, PSG1, CEP55, THBS3, KIAA2013,
OLA1, C2CD4A, MRPL52, RNF213, MCOLN3, RPS6KA4, TRAT1, ARF6, CYB5B, PRDM2, AGBL2, GTPBP10, SMR3A, PPP1R35, FAM86B2, C1D, MGAT2, VPS4A, RBL1, ARMC5, TFB1M, C19orf67, FAM241A, NUP42, TAT,
FBXO6, SYNJ2BP, PCDHA7, ZNHIT1, SLC35A2, PDP2, NOVA1, UFC1, TMEM89, ZNF581, MYO15A, TICAM2, MPHOSPH8, SLC2A13, MYO7B, OR51I2, LRRC4B, SWI5, PCYOX1, DCAF8L2, FIS1, ATP5PO, MADD, DHRS3, CATIP,
PEAK3, TIA1, EXTL2, IBA57, ZNF223, PMM2, RLIM, THOC6, VPS13B, ZNF479, FBXO11, ZNF124, CPSF7, B3GAT3, CUEDC2
